Organism: Homo sapiens
Source: DSigDB
Evidence: PubChem bioassay activity

Targets (1):
- YES1 (YES proto-oncogene 1, Src family tyrosine kinase): Potency 1.7291 uM

Compound: Pioglitazone
